8-oxo-7,8-dihydrodeoxyguanosine triphosphate pyrophosphatase activity
Pseudomonas aeruginosa PAO1, Gene Ontology annotations

Catalysis of the reaction: 8-oxo-7,8-dihydrodeoxyguanosine-triphosphate (8-oxo-dGTP) + H2O = 8-oxo-7,8-dihydrodeoxyguanosine phosphate (8-oxo-dGMP) + diphosphate. 8-oxo-dGTP is the oxidised form of the free guanine nucleotide and can act as a potent mutagenic substrate for DNA synthesis causing transversion mutations. 8-oxo-dGTPase hydrolyses 8-oxo-dGTP to its monophosphate form to prevent the misincorporation of 8-oxo-dGTP into cellular DNA.

Identifier: GO:0035539
Synonyms: 8-oxo-7,8-dihydro-2'-deoxyguanosine 5'-triphosphate pyrophosphohydrolase activity; 8-oxo-7,8-dihydro-deoxyguanosine triphosphate pyrophosphatase activity; 8-oxo-7,8-dihydrodeoxyguanosine triphosphatase activity; 8-oxo-dGTP pyrophosphohydrolase activity; 8-oxo-dGTPase activity
Parent terms: is a nucleoside triphosphate diphosphatase activity
Aspect: molecular function
Evidence codes: IBA biological aspect of ancestor; IEA electronic annotation

Genes annotated directly (1):
- PA4400 (hypothetical protein): enables, IEA; IBA
